Organism: Xenopus laevis
Source: Alliance of Genome Resources disease annotations
Evidence codes: IEA electronic annotation

Associated genes (2):
- cenpe.L (centromere protein E L homeolog): implicated via orthology, IEA based on CENPE (Hsa)
- cenpe.S (centromere protein E S homeolog): implicated via orthology, IEA based on CENPE (Hsa)

Disease: primary autosomal recessive microcephaly 13
A primary autosomal recessive microcephaly that has material basis in homozygous or compound heterozygous mutation in the CENPE gene on chromosome 4q24.
Identifier: DOID:0070283
Synonyms: CENPE-RELATED CONDITION; MCPH13
Parent terms: is a autosomal recessive primary microcephaly
